Organism: Homo sapiens
Source: ChIP-Atlas target genes
Method: ChIP-seq peaks within 1 kb of the transcription start site, averaged over public experiments; at most 1,000 genes are listed

Genes ranked by mean peak score (86):
- CRYBB2 (crystallin beta B2)
- PHYH (phytanoyl-CoA 2-hydroxylase)
- RAPH1 (Ras association (RalGDS/AF-6) and pleckstrin homology domains 1)
- KRTAP9-6 (keratin associated protein 9-6)
- BAIAP2L2 (BAR/IMD domain containing adaptor protein 2 like 2)
- TNRC6A (trinucleotide repeat containing adaptor 6A)
- SERPINA7 (serpin family A member 7)
- ELAVL2 (ELAV like RNA binding protein 2)
- PAXBP1 (PAX3 and PAX7 binding protein 1)
- CLEC12B (C-type lectin domain family 12 member B)
- ZMYM3 (zinc finger MYM-type containing 3)
- COL6A1 (collagen type VI alpha 1 chain)
- KCNIP4 (potassium voltage-gated channel interacting protein 4)
- TYR (tyrosinase)
- MEIS3 (Meis homeobox 3)
- LRRN3 (leucine rich repeat neuronal 3)
- CST9 (cystatin 9)
- RAPGEF2 (Rap guanine nucleotide exchange factor 2)
- ILF2 (interleukin enhancer binding factor 2)
- CELF2 (CUGBP Elav-like family member 2)
- SLC35F3 (solute carrier family 35 member F3)
- SLITRK3 (SLIT and NTRK like family member 3)
- CXXC4 (CXXC finger protein 4)
- MAMLD1 (mastermind like domain containing 1)
- MTRNR2L8 (MT-RNR2 like 8 (pseudogene))
- MTRNR2L2 (MT-RNR2 like 2 (pseudogene))
- PDE1A (phosphodiesterase 1A)
- STX6 (syntaxin 6)
- NAV3 (neuron navigator 3)
- CELF4 (CUGBP Elav-like family member 4)
- PLA2G7 (phospholipase A2 group VII)
- SOX5 (SRY-box transcription factor 5)
- SPATA13 (spermatogenesis associated 13)
- BASP1 (brain abundant membrane attached signal protein 1)
- MTRNR2L10 (MT-RNR2 like 10 (pseudogene))
- KDELR1 (KDEL endoplasmic reticulum protein retention receptor 1)
- MECOM (MDS1 and EVI1 complex locus)
- SPDYE14 (speedy/RINGO cell cycle regulator family member E14)
- SPDYE10 (speedy/RINGO cell cycle regulator family member E10)
- HOXB13 (homeobox B13)
- ELMOD1 (ELMO domain containing 1)
- CMSS1 (cms1 ribosomal small subunit homolog)
- BCL9 (BCL9 transcription coactivator)
- NDP (norrin cystine knot growth factor NDP)
- DNAJA4 (DnaJ heat shock protein family (Hsp40) member A4)
- GABRA4 (gamma-aminobutyric acid type A receptor subunit alpha4)
- KLK14 (kallikrein related peptidase 14)
- INTS5 (integrator complex subunit 5)
- TMEM259 (transmembrane protein 259)
- DACH1 (dachshund family transcription factor 1)
- PDE4B (phosphodiesterase 4B)
- H4C8 (H4 clustered histone 8)
- CPLX2 (complexin 2)
- ARHGAP6 (Rho GTPase activating protein 6)
- HES4 (hes family bHLH transcription factor 4)
- HOXC8 (homeobox C8)
- WHRN (whirlin)
- MSRB2 (methionine sulfoxide reductase B2)
- CFAP46 (cilia and flagella associated protein 46)
- PLA2G5 (phospholipase A2 group V)
- PPP2R2C (protein phosphatase 2 regulatory subunit Bgamma)
- RBFOX3 (RNA binding fox-1 homolog 3)
- ZNF462 (zinc finger protein 462)
- CACNG7 (calcium voltage-gated channel auxiliary subunit gamma 7)
- MTRNR2L6 (MT-RNR2 like 6 (pseudogene))
- CCKBR (cholecystokinin B receptor)
- MDGA1 (MAM domain containing glycosylphosphatidylinositol anchor 1)
- PDE4A (phosphodiesterase 4A)
- VPS37B (VPS37B subunit of ESCRT-I)
- HMGN4 (high mobility group nucleosomal binding domain 4)
- QRFPR (pyroglutamylated RFamide peptide receptor)
- IGFL2 (IGF like family member 2)
- CRACR2A (calcium release activated channel regulator 2A)
- SNX16 (sorting nexin 16)
- IL1R2 (interleukin 1 receptor type 2)
- GARIN5A (golgi associated RAB2 interactor 5A)
- EMC10 (ER membrane protein complex subunit 10)
- BRAF (B-Raf proto-oncogene, serine/threonine kinase)
- WHR1 (winged helix repair factor 1)
- GBA1 (glucosylceramidase beta 1)
- DXO (decapping exoribonuclease)
- NUDT18 (nudix hydrolase 18)
- KICS2 (KICSTOR subunit 2)
- UQCC4 (ubiquinol-cytochrome c reductase complex assembly factor 4)
- H4C15 (H4 clustered histone 15)
- H4C14 (H4 clustered histone 14)

Factor: PIAS4 (protein inhibitor of activated STAT 4)
